Organism: Homo sapiens
Source: Enrichr library ARCHS4 TFs Coexp
Set type: genes whose expression correlates most with the named gene across public RNA-seq samples
Resource: http://amp.pharm.mssm.edu/archs4

Genes (299):
ABAT ABCA3 ACAP3 ACVR2B ADAMTS10 ADCYAP1R1 ADGRB1 ADGRB2 ADGRL1 AFDN AFP AGAP3 ANKRD30A ANO8 APBA2 APC2 APLP1 APPL2 ARFGAP1 ARHGAP33 ARHGAP39 ARHGEF10L ARHGEF17 ARHGEF25 ARHGEF4
ARVCF ASIC4 ASTN1 ATN1 ATP9A B3GAT1 BCAM BCAN BRSK1 BRSK2 BTBD2 BTNL2 C1QL1 CACNG4 CACNG7 CADM4 CAMSAP3 CASKIN2 CBARP CC2D1A CDC42EP4 CDH20 CDK5R1 CELF3 CELSR2
CELSR3 CEP170B CERS1 CHD3 CHRD CIC CIRBP CKB CLIP2 CLMP CNTFR COL20A1 CRACR2B CRYAB CSMD3 CSNK1E CSPG5 CTIF CTNND2 CTXN1 CX3CL1 DAAM2 DAB2IP DCHS1 DCLK2
DDR1 DLG5 DLGAP4 DMPK DNAJB2 DPYSL3 DPYSL4 DSCAML1 DTX3 DVL3 EFS ELFN2 EPN2 EVI5L EXD3 FAM168A FAM171A2 FAM181B FAM219A FBRSL1 FBXO25 FHIP2B FKBP4P1 FOXP4 FZR1
GABBR1 GDF1 GDI1 GFAP GHSR GLRA2 GNAT2 GOLGA2P2Y GOLM1 GPR17 GPR173 GPRC5B GPRIN1 GPSM1 GRID1 GRIK5 HID1 HIP1R HSBP1 HSF4 IDUA IFITM10 KAT2A KCNIP3 KCNJ10
KCNQ2 KDM4B KIAA0408 KIF12 KIF21B KIFC2 KRT8P2 LHFPL4 LLGL1 LRIG1 LRP3 LRP4 LRRC75B LTBP3 LZTS2 MAN2C1 MAP2K6 MAP3K10 MAPK8IP1 MAPK8IP2 MAPK8IP3 MAPT MARCKSL1 MATCAP1 MEGF8
MEIS3 METRN MLLT1 MMD2 MRPS26 MTA1 MTCL2 MTSS2 NAP1L5 NCAM1 NCAN NCOR2 NDRG2 NFIX NISCH NLGN2 NLGN3 NPDC1 NPIPA1 NPM1P4 NRBP2 NRXN2 NSG2 NSMF NUMA1
NUMBL NYAP1 OBSL1 OLFM2 OLIG1 OLIG2 PACS2 PAICSP4 PALM PCDHGC3 PDZD4 PFN1P8 PHB1P19 PHF2 PIANP PIK3R2 PILRB PIP4K2B PKD1 PLEKHB1 PLPPR2 PLXNB1 PLXNB2 PLXNB3 PMP2
PNPLA7 POT1 POU3F3 PPEF1 PPP1R16A PPP2R3A PRR36 PRRC2B PSD2 PTOV1 PTPN23 PTPRS RAB11FIP3 RABL6 RAI1 RALGDS RASL10A RBFOX2 RERE RFNG RGL3 RGMA RGS11 RGS12 RHBDL3
RHPN1 RING1 ROGDI RP11-12A20.4 RP11-182J1.14 RP11-195B21.3 RP11-295K3.1 RP11-556O9.4 RP11-651P23.2 RPL9P29 RPS20P15 SBF1 SCD5 SCRIB SDC3 SEPTIN3 SEPTIN8 SEZ6L2 SFXN5 SGSM2 SH2B1 SH3GLB2 SHC2 SHROOM1 SIN3B
SIX5 SLC22A17 SLC25A29 SMARCD3 SMOC1 SNAPC4 SNRNP70 SNRPGP14 SOBP SOX21 SOX8 SPPL3 SPTAN1 SRCIN1 STMN3 SV2A SYT14 TAF1C TBC1D3P5 TCAF1 THRA TMEM132A TMEM132E TMEM150C TMEM259
TMEM63C TMEM94 TNK2 TNPO2 TNR TNRC18 TNS2 TP53BP2 TRIM67 TSC2 VANGL2 VARS2 VASH1 WDR6 WNK2 ZC3H7B ZCCHC24 ZDHHC22 ZEB2 ZMIZ2 ZNF358 ZNF664 ZNF853 ZSWIM8

Set: EBF4 human tf ARCHS4 coexpression
